Organism: Homo sapiens
Source: Harmonizome dataset Kinase Library Serine Threonine Kinome Atlas
Set type: kinase
Association: substrate-kinase associations from high-thorughput phosphoproteomics data
Measurement: protein phosphorylation by PSPA

Genes (100):
ARHGEF26, MACF1, HNRNPA1L2, CBARP, REPS1, ATXN2, EHBP1, RTN4, PITPNM3, GAK, MAGEA1, NR2C1, ARHGEF12, CTDP1, ETV1, CHD2, CHD4, RMI1, GRIN2B, SPEG, PCGF6, APOBR, EHBP1L1, TJP3, EPS8L2,
TRIM33, ERRFI1, CGNL1, IWS1, RASAL3, RECQL4, GPSM1, ALOX5, PROX1, PEA15, PRRC2B, SNRK, RABEP1, PHLPP2, DIXDC1, KMT2D, PARP8, PLEC, MVD, GOLGA5, MICAL3, PRKAG3, ZBTB11, MTMR7, C9orf78,
LYAR, LYL1, LMOD1, LIMCH1, DRD3, PAXBP1, CNOT12, CEP250, SNTA1, SYN1, ZC3H18, DST, SPRED2, MKNK1, OBSCN, SIPA1L1, SIPA1, NCOA6, HNRNPA3, HNRNPA0, HNRNPA1, MINDY4, USP6NL, MLXIPL, XPC,
SRRM1, CECR2, DISP2, PRKAR1B, CELSR3, PTPN7, SCLT1, BOD1L1, MED1, R3HDM1, TRAF6, JPH3, ARHGEF2, TULP4, ARHGAP21, LRRC41, SPTBN4, TFAP2A, PHC3, CFAP410, CCDC6, CLK1, FRS2, PCIF1, MAST2

Set: MAPKAPK2
mitogen-activated protein kinase-activated protein kinase 2. This gene encodes a member of the Ser/Thr protein kinase family. This kinase is regulated through direct phosphorylation by p38 MAP kinase. In conjunction with p38 MAP kinase, this kinase is known to be involved in many cellular processes including stress and inflammatory responses, nuclear export, gene expression regulation and cell proliferation. Heat shock protein HSP27 was shown to be one of the substrates of this kinase in vivo. Two transcript variants encoding two different isoforms have been found for this gene. [provided by RefSeq, Jul 2008] (NCBI Entrez Gene Database, 9261)
